nonribosomal peptide biosynthetic process
Homo sapiens, Harmonizome dataset GO Biological Process Annotations 2015

The biosynthetic process in which peptide bond formation occurs in the absence of the translational machinery. Examples include the synthesis of antibiotic peptides, and glutathione. (Gene Ontology, GO_0019184)

Link: http://amigo.geneontology.org/amigo/term/GO:0019184
Set type: biological process

Genes (14):
- GGT5 (gamma-glutamyltransferase 5)
- GSS (glutathione synthetase)
- CNDP2 (carnosine dipeptidase 2)
- OPLAH (5-oxoprolinase, ATP-hydrolysing)
- MGST2 (microsomal glutathione S-transferase 2)
- GGCT (gamma-glutamylcyclotransferase)
- GGT1 (gamma-glutamyltransferase 1)
- GCLC (glutamate-cysteine ligase catalytic subunit)
- HAGH (hydroxyacylglutathione hydrolase)
- BDH2 (3-hydroxybutyrate dehydrogenase 2)
- PNKD (PNKD metallo-beta-lactamase domain containing)
- GGT6 (gamma-glutamyltransferase 6)
- GGT7 (gamma-glutamyltransferase 7)
- GCLM (glutamate-cysteine ligase modifier subunit)
